Organism: Mus musculus
Source: miEAA, GO Annotations indirect mature

microRNAs (281):
mmu-miR-411-5p mmu-miR-132-3p mmu-miR-544-5p mmu-miR-184-3p mmu-miR-3085-3p mmu-miR-3082-5p mmu-miR-669c-3p mmu-miR-3470b mmu-miR-15a-5p mmu-miR-10a-5p mmu-miR-743a-3p mmu-miR-3110-5p mmu-miR-297b-3p mmu-miR-511-3p mmu-miR-1956 mmu-miR-29c-3p mmu-miR-5120 mmu-miR-27b-3p mmu-miR-1198-5p mmu-miR-3062-5p mmu-miR-1195 mmu-miR-124-3p mmu-miR-146a-5p mmu-miR-1192 mmu-miR-323-5p
mmu-miR-10b-5p mmu-miR-3100-3p mmu-miR-26b-5p mmu-miR-28b mmu-miR-509-3p mmu-miR-3970 mmu-miR-362-3p mmu-miR-669o-3p mmu-miR-106b-5p mmu-miR-466q mmu-miR-669m-5p mmu-miR-466c-3p mmu-miR-3067-5p mmu-miR-188-5p mmu-miR-871-3p mmu-miR-93-5p mmu-miR-335-3p mmu-miR-495-3p mmu-miR-216b-5p mmu-miR-467g mmu-miR-669h-3p mmu-miR-17-5p mmu-miR-7b-5p mmu-miR-3071-5p mmu-miR-706
mmu-miR-125a-3p mmu-miR-466a-5p mmu-miR-26a-5p mmu-miR-687 mmu-miR-152-3p mmu-miR-181b-5p mmu-miR-668-3p mmu-miR-1954 mmu-miR-380-5p mmu-miR-339-5p mmu-miR-882 mmu-miR-423-3p mmu-miR-425-5p mmu-miR-466a-3p mmu-miR-129-2-3p mmu-miR-24-3p mmu-miR-466h-5p mmu-miR-342-3p mmu-miR-547-3p mmu-miR-292a-5p mmu-miR-139-3p mmu-miR-674-5p mmu-miR-28c mmu-miR-703 mmu-miR-34c-5p
mmu-miR-466k mmu-miR-590-3p mmu-miR-199a-5p mmu-miR-125a-5p mmu-miR-297c-5p mmu-miR-106a-5p mmu-miR-1a-3p mmu-miR-466n-3p mmu-miR-5113 mmu-miR-466l-5p mmu-miR-185-5p mmu-miR-1b-5p mmu-miR-449a-5p mmu-miR-432 mmu-miR-466f mmu-miR-103-3p mmu-miR-467f mmu-miR-1187 mmu-miR-20a-5p mmu-miR-302b-3p mmu-miR-212-3p mmu-miR-3059-5p mmu-miR-741-3p mmu-miR-453 mmu-miR-466p-3p
mmu-miR-29b-3p mmu-miR-331-3p mmu-miR-3060-3p mmu-miR-380-3p mmu-miR-204-5p mmu-miR-5119 mmu-miR-345-3p mmu-miR-7a-1-3p mmu-miR-107-3p mmu-miR-199a-3p mmu-miR-148b-3p mmu-miR-694 mmu-miR-1897-5p mmu-miR-466j mmu-miR-692 mmu-miR-223-3p mmu-miR-376c-3p mmu-miR-669a-3p mmu-miR-199b-3p mmu-miR-129-5p mmu-miR-378a-3p mmu-miR-105 mmu-miR-3106-5p mmu-miR-434-3p mmu-miR-1955-5p
mmu-miR-3473b mmu-miR-329-3p mmu-miR-146b-5p mmu-miR-874-3p mmu-miR-34b-3p mmu-miR-125b-5p mmu-miR-3065-5p mmu-miR-873a-5p mmu-miR-295-3p mmu-miR-211-5p mmu-miR-3087-3p mmu-miR-21a-5p mmu-miR-3097-3p mmu-miR-3098-3p mmu-miR-139-5p mmu-miR-34b-5p mmu-miR-3066-5p mmu-miR-188-3p mmu-miR-466f-3p mmu-miR-421-5p mmu-miR-466i-3p mmu-miR-3082-3p mmu-miR-1912-3p mmu-miR-466d-3p mmu-miR-224-5p
mmu-miR-466g mmu-miR-470-5p mmu-miR-665-3p mmu-let-7b-5p mmu-miR-3090-3p mmu-miR-541-5p mmu-miR-125b-2-3p mmu-miR-450b-5p mmu-miR-5127 mmu-miR-466p-5p mmu-miR-759 mmu-miR-3470a mmu-miR-30e-5p mmu-miR-362-5p mmu-miR-466i-5p mmu-miR-363-5p mmu-miR-697 mmu-miR-466o-3p mmu-miR-101a-3p mmu-miR-509-5p mmu-miR-5135 mmu-miR-129-1-3p mmu-miR-3057-5p mmu-miR-3473c mmu-miR-466l-3p
mmu-miR-21a-3p mmu-miR-145a-5p mmu-miR-140-5p mmu-miR-466n-5p mmu-miR-186-5p mmu-miR-683 mmu-miR-3089-5p mmu-miR-150-5p mmu-miR-5123 mmu-miR-128-3p mmu-miR-127-3p mmu-miR-877-5p mmu-miR-3112-5p mmu-miR-466m-3p mmu-miR-717 mmu-miR-7a-2-3p mmu-miR-615-5p mmu-miR-29a-3p mmu-miR-205-5p mmu-miR-34a-5p mmu-miR-122-5p mmu-miR-1896 mmu-miR-290a-5p mmu-miR-3101-5p mmu-miR-181a-5p
mmu-miR-136-5p mmu-miR-155-5p mmu-miR-345-5p mmu-miR-302a-3p mmu-miR-466b-3p mmu-miR-3057-3p mmu-miR-190a-5p mmu-miR-1839-5p mmu-miR-1946a mmu-miR-693-3p mmu-miR-19b-3p mmu-miR-1897-3p mmu-miR-1949 mmu-miR-1199-5p mmu-miR-142a-5p mmu-miR-3083-5p mmu-miR-149-5p mmu-miR-324-3p mmu-miR-742-3p mmu-miR-1960 mmu-miR-148a-3p mmu-miR-712-5p mmu-miR-3102-3p mmu-miR-669m-3p mmu-miR-669a-3-3p
mmu-miR-27a-3p mmu-miR-376b-3p mmu-miR-30b-3p mmu-miR-301b-3p mmu-miR-466d-5p mmu-miR-5107-5p mmu-miR-501-3p mmu-miR-1892 mmu-miR-203-3p mmu-miR-696 mmu-miR-1933-3p mmu-miR-466e-3p mmu-miR-669f-3p mmu-miR-449b mmu-miR-1933-5p mmu-miR-710 mmu-miR-297a-5p mmu-miR-9-5p mmu-miR-804 mmu-miR-193a-3p mmu-miR-5125 mmu-miR-302d-3p mmu-miR-673-5p mmu-miR-876-5p mmu-miR-340-5p
mmu-miR-5101 mmu-miR-3078-5p mmu-miR-669n mmu-miR-298-5p mmu-miR-760-3p mmu-miR-709 mmu-miR-546 mmu-miR-713 mmu-miR-3064-5p mmu-miR-743b-3p mmu-miR-466e-5p mmu-miR-883a-5p mmu-miR-291a-3p mmu-miR-297b-5p mmu-miR-466m-5p mmu-miR-3102-5p mmu-miR-3473d mmu-miR-3095-5p mmu-miR-758-3p mmu-miR-193b-3p mmu-miR-1930-5p mmu-miR-3473a mmu-miR-338-3p mmu-miR-449c-5p mmu-miR-669k-3p
mmu-miR-377-3p mmu-miR-294-3p mmu-miR-5133 mmu-miR-1197-3p mmu-miR-1906 mmu-miR-141-3p

microRNA set: mitochondrial inner membrane (GO:0005743)
